Gene set: positive regulation of dna-templated transcription, elongation
Species: Homo sapiens
Database: Harmonizome dataset GO Biological Process Annotations
Description: Any process that activates or increases the frequency, rate or extent of transcription elongation, the extension of an RNA molecule after transcription initiation and promoter clearance by the addition of ribonucleotides catalyzed by a DNA-dependent RNA polymerase. (Gene Ontology, GO_0032786)
Link: http://amigo.geneontology.org/amigo/term/GO:0032786
Set type: biological process
Association: gene-biological process associations from curated gene annotations
Measurement: association by literature curation

Genes (24):
- ALYREF (Aly/REF export factor)
- SUPT4H1 (SPT4 homolog, DSIF elongation factor subunit)
- GTF2F1 (general transcription factor IIF subunit 1)
- DDX39B (DExD-box helicase 39B)
- CDC73 (cell division cycle 73)
- ELL (elongation factor for RNA polymerase II)
- ELOC (elongin C)
- MAP2K1 (mitogen-activated protein kinase kinase 1)
- ERCC6 (ERCC excision repair 6, chromatin remodeling factor)
- LEO1 (LEO1 component of Paf1/RNA polymerase II complex)
- HMGN1 (high mobility group nucleosome binding domain 1)
- THOC5 (THO complex subunit 5)
- EAPP (E2F associated phosphoprotein)
- ELL3 (elongation factor for RNA polymerase II 3)
- PAF1 (PAF1 component of Paf1/RNA polymerase II complex)
- DAB2 (DAB adaptor protein 2)
- SUPT16H (SPT16 homolog, facilitates chromatin remodeling subunit)
- RTF1 (RTF1 homolog, Paf1/RNA polymerase II complex component)
- BRD4 (bromodomain containing 4)
- SUPT5H (SPT5 homolog, DSIF elongation factor subunit)
- SUPT6H (SPT6 homolog, histone chaperone and transcription elongation factor)
- SKIC8 (SKI8 subunit of superkiller complex)
- CTR9 (CTR9 component of Paf1/RNA polymerase II complex)
- THOC1 (THO complex subunit 1)
